congenital diarrhea
Drosophila melanogaster, Alliance of Genome Resources disease annotations

A diarrhea that is characterized by frequent loose or liquid bowel movements where the disease is present from birth.

Identifier: DOID:0060774
Parent terms: is a physical disorder; is a diarrhea
Child terms with annotated genes: congenital secretory chloride diarrhea 1 (1); microvillus inclusion disease (2); congenital secretory sodium diarrhea 8 (1); congenital diarrhea 7 with exudative enteropathy (1); congenital malabsorptive diarrhea 4 (1); congenital diarrhea 6 (5); congenital secretory sodium diarrhea 3 (1)
Evidence codes: IEA electronic annotation

Associated genes (4):
- l(2)09851 (lethal (2) 09851): implicated via orthology, IEA based on GRWD1 (Hsa), grwd1 (Dre)
- CG3961 (uncharacterized protein): implicated via orthology, IEA based on ACSL5 (Hsa)
- Syx1A (Syntaxin 1A): implicated via orthology, IEA based on STX3 (Hsa)
- Myo95E (Myosin 95E): implicated via orthology, IEA based on MYO1A (Hsa)

Further genes annotated to more specific terms (12):
- CG42637 (uncharacterized protein)
- Gyc76C (Guanylyl cyclase at 76C)
- tap (target of Poxn)
- mdy (midway)
- Prestin (prestin)
- Gyc32E (Guanylyl cyclase at 32E)
- CG10738 (uncharacterized protein)
- didum (dilute class unconventional myosin)
- Cdc42 (Cell division cycle 42)
- CG13748 (uncharacterized protein)
- Nhe2 (Na[+]/H[+] hydrogen exchanger 2)
- CG33958 (uncharacterized protein)
